Relations of Homo sapiens RAB17 in curated interaction databases, through Pathway Commons

RAB17 interacts with ACVR1 (BIND/HPRD) [PMID 15761153]; BOLA1 (IntAct/BioGRID) [PMID 28514442, 33961781]; BOLA3 (IntAct/BioGRID) [PMID 32296183]; CHM (IntAct/BioGRID) [PMID 26186194, 28514442, 33961781]; CHML (IntAct/BioGRID) [PMID 26186194, 28514442, 33961781]; CHMP6 (IntAct/BioGRID) [PMID 17353931]; CLEC12A (BioGRID) [PMID 33961781]; CSTPP1 (IntAct/BioGRID) [PMID 25416956]; DBT (BioGRID) [PMID 33961781]; FAM9B (IntAct/BioGRID) [PMID 25416956]; GEMIN6 (IntAct/BioGRID) [PMID 26186194, 28514442]; GTPBP1 (IntAct/BioGRID) [PMID 26186194, 28514442, 33961781]; HNRNPL (BioGRID) [PMID 28611215]; MAGEA1 (IntAct/BioGRID) [PMID 25416956]; MOCS1 (IntAct/BioGRID) [PMID 26186194, 28514442, 33961781]; NUDT3 (IntAct/BioGRID/HPRD) [PMID 16169070]; RAB7A (BioGRID) [PMID 10329441]; RABAC1 (HPRD) [PMID 10329441]; RABGGTB (BioGRID) [PMID 26186194]; RAF1 (BioGRID) [PMID 36244648]; S100A8 (IntAct/HPRD) [PMID 16169070]; SMURF2 (BIND/HPRD) [PMID 15761153]; TFRC (BioGRID) [PMID 27791468].